Organism: Homo sapiens
Source: Harmonizome dataset Sanger Dependency Map Cancer Cell Line Proteomics
Set type: cell line
Association: gene-cell line associations by differential expression of genes across cell lines
Measurement: protein expression by mass spectrometry

Higher abundance (100):
ADCY9 AKR1B1 AMFR AMIGO2 ANLN APOL1 APOL2 ARL6IP1 ASPA ASPM B2M C5orf15 CALU CAND2 CANX CAPZA2 CD248 CD70 CDC16 CLCA1 COL18A1 COL4A1 COL4A2 COPA CRTAP
CRYZ CSNK2A2 CTSD CYB5A DCAF6 DLGAP5 DNM2 DSP EDIL3 ERCC2 FARP2 FHL2 FLG GLS HAUS7 HLA-A HLA-B HLA-C HLA-G HLA-H HSP90AB3P ICAM1 IFIT3 IL18R1 ITM2B
LIMS1 LRRC8D MEN1 MXRA7 NDC1 NDUFAF1 NECAB2 NFKBIB NMRK2 NOP53 NPC1 OAS3 OFD1 P3H2 P4HA2 PACSIN2 PARD3 PFKP PICALM PTBP3 RAB18 RANBP10 RELL1 RGS19 RHEB
RNF149 RNF7 RNGTT SCARB1 SCLY SDF4 SEC63 SLC2A1 SLC7A6OS SOAT1 SP100 SQSTM1 STAT1 TAP1 TAP2 TAPBP THBS1 TIMM23 TMEM109 TPM1 TRUB1 UGT1A6 VANGL1 VPS26A ZNF318

Lower abundance (97):
ABHD10, ACAD8, ADI1, AJUBA, AKT2, ALDH1A3, AP1S1, ARIH2, ASMTL, AURKA, AVL9, BCAS3, BPTF, CCNK, CD9, CDK12, CEBPB, CENPQ, CKB, COL12A1, COX8A, CPSF1, CPSF2, DDX19A, DHX8,
DNAAF10, DOCK2, EIF2B2, ENDOD1, FAM162A, FMNL1, FNTB, FYTTD1, GPD1L, GSDMD, HACL1, HINT2, HMGA1, IL18, KDM4E, KHDRBS3, KLC4, KNG1, LEO1, LSM14A, LSM14B, LYRM2, MAPKAPK5, MED25, METTL3,
MGST2, MOCOS, MRPL35, MTA1, MTHFR, MYO5B, NAF1, NFRKB, NGLY1, NR4A2, NT5C2, OGDHL, PACSIN3, PDHA1, PDHB, PDLIM4, PLCD1, PPP2R5C, PRDX2, PTK7, RAB3B, RFX5, RING1, RNF220, RPL36AP9,
RPP30, SBF1, SH2D4A, SLN, SMG8, STX8, SULT1A1, SUOX, TAF4, TAMM41, TIMM9, TMED3, TRMT10C, UMPS, UROS, WDR54, WDR75, WDR76, WDR91, YLPM1, ZNF384, ZNF638

Gene list: NCC010
cell line derived from -666 (Catalogue of Somatic Mutations In Cancer)
Link: https://cellmodelpassports.sanger.ac.uk/passports/SIDM00231
